L-lysine transmembrane transport
Mus musculus, Gene Ontology annotations

The directed movement of L-lysine across a membrane.

Identifier: GO:1903401
Parent terms: is a L-lysine transport; is a L-alpha-amino acid transmembrane transport
Child terms with annotated genes: L-lysine import across plasma membrane (2)
Aspect: biological process
Evidence codes: IDA direct assay; IEA electronic annotation; ISO sequence orthology; ISS sequence or structural similarity

Genes annotated directly (7):
- Slc25a2 (solute carrier family 25 (mitochondrial carrier, ornithine transporter) member 2): involved in, ISO
- Slc25a29 (solute carrier family 25 (mitochondrial carrier, palmitoylcarnitine transporter), member 29): involved in, ISS; IEA; ISO
- Slc25a15 (solute carrier family 25 (mitochondrial carrier ornithine transporter), member 15): involved in, ISS; IEA; ISO
- Slc7a3 (solute carrier family 7 (cationic amino acid transporter, y+ system), member 3): involved in, IDA PMID:9334265
- Slc66a1 (solute carrier family 66 member 1): involved in, IEA; ISO
- Slc7a1 (solute carrier family 7 (cationic amino acid transporter, y+ system), member 1): involved in, IEA; ISO
- Slc7a2 (solute carrier family 7 (cationic amino acid transporter, y+ system), member 2): involved in, IEA; ISO

Genes annotated directly: involved in, IEA (4):
Slc7a6, Tmem44, AU018091, Slc7a9
